Gene list: H1F0
Species: Homo sapiens
Database: Enrichr library Enrichr Submissions TF-Gene Coocurrence
Set type: genes that most often occur with a transcription factor in gene lists submitted by users
Resource: http://amp.pharm.mssm.edu/Enrichr

Genes (299):
PSAT1, KPNA2, SQSTM1, PFN1, IFITM2, ID1, IER2, GLRX, TRAF3, AHNAK, LGALS3, FTH1, CITED2, MARCKS, FDFT1, RPS15A, VIM, GADD45B, RPL13, EMP1, HNRNPU, RPL18, KRT18, SOX4, HSP90B1,
SCD, CNN3, LGALS1, ATP5F1A, NFKBIA, PGK1, FOS, MIF, ID2, ALDOA, FANCA, TPT1, RACK1, TXNIP, TGM2, DBI, CFL1, CCN1, UBE2C, APP, PRNP, ZFP36L1, DNPEP, HNRNPAB, YBX3,
H2AZ1, DPYSL2, FLNB, XBP1, RHOB, HSP90AA1, PPP1R15A, CEBPB, ENO1, IGFBP3, EPRS1, RPS26, PRKCSH, DUSP1, ACTN1, ACTB, GSTP1, DLC1, PGAM1, ANXA2, ITM2B, S100A11, KLF4, PABPC1, PRDX2,
TUBA1B, ERRFI1, PRDX6, PEBP1, PCNA, TPI1, SELENOP, TUBB6, GDF15, PHLDA1, CD9, ASS1, GLUL, FN1, ACTG1, GNAS, S100A6, PXDN, CCN2, PSAP, STMN1, TSC22D1, EZR, LGALS3BP, SLC25A5,
MYC, HOOK2, ALDH2, H1-2, BHLHE40, CTSB, LY6E, CKS2, LDHB, BTG2, YBX1, MDH2, HSPA8, HSPB1, CD44, RPS19, ANXA5, HSPD1, CSRP1, CA2, EIF4A2, COL1A1, RPL4, SOAT2, ID3,
DDR2, MKI67, HERPUD1, CKB, GPX1, TIMP1, RPL19, HSPH1, CDC20, GADD45A, RPS9, MLF2, JUNB, RPS24, MRPS7, NCOA3, JUP, SERPINB8, HSPA5, FADS1, DDIT4, KLF6, NUCLEOLIN, SDC4, APOE,
LMNB1, CIRBP, POLR1G, MSMO1, RRM2, RPS2, FLNA, RPL5, HOOK1, RPS3, ODC1, PDPK1, ANXA1, IDH1, LRIG1, HSPE1, TGFBI, THBS1, ATF3, SLC3A2, CLU, CDKN1A, H3-3B, FSCN1, RPL13A,
ISG15, PCDHB16, CSTB, SAT1, ANXA3, MARCKSL1, AURKB, HMOX1, MRPS12, PDLIM1, IGFBP2, SGK1, RPS5, BTG1, TUBA1C, RPL7A, DUSP6, EIF1, JUN, BSG, PHGDH, IDH2, JUND, GPI, RPL7,
VSIG2, CCND2, EGR1, CD81, GPX4, PRDX1, SLC38A2, CST3, HSPA1A, LDHA, UBC, ZFP36, FABP5, CALR, DDOST, S100A10, CCND1, NUPR1, HMGCS1, PKM, BASP1, TAGLN2, RPS25, ATF4, BNIP3,
NIBAN1, RPL3, CD74, TIMP2, SPP1, HNRNPA2B1, TUBA4A, YWHAZ, ALDH1A1, SERPINE2, SLC2A1, MTHFD2, LMNA, IGFBP4, H1-10, GRN, RPL10A, SLC7A5, EEF2, DNAJA1, CTSD, SERPINH1, PPIA, TFRC, CTDSP2,
P4HB, TUBB, INSIG1, TPM1, FASN, HSP90AB1, TINAGL1, RPS11, GSN, ATP5F1B, GAPDH, B2M, RGS2, SPARC, NPM1, RPS8, DYNLL1, MYH9, YWHAE, RPLP0, TUBA1A, TSC22D3, RPL8, ASNS, EEF1A1,
IFITM3, RAN, IER3, MT2A, RPL6, TUBB4B, CEBPD, CAV1, TUBB2A, HMGB2, TOP2A, VEGFA, CDK1, RPL14, ADM, S100A4, SLC2A3, ALDOC, RPL12, ITM2C, ATP1B1, NDRG1, FSTL1, RPS14
